Regulation of Axonogenesis (GO:0050770)
Homo sapiens, Enrichr library GO Biological Process 2026

Set type: genes annotated to a Gene Ontology biological process
Resource: http://www.geneontology.org/

Genes (39):
- AMIGO1 (adhesion molecule with Ig like domain 1)
- ARHGAP35 (Rho GTPase activating protein 35)
- BRSK1 (BR serine/threonine kinase 1)
- BRSK2 (BR serine/threonine kinase 2)
- CHN1 (chimerin 1)
- CHODL (chondrolectin)
- EFNB3 (ephrin B3)
- EPHA4 (EPH receptor A4)
- EPHB3 (EPH receptor B3)
- GDI1 (GDP dissociation inhibitor 1)
- GSK3B (glycogen synthase kinase 3 beta)
- KIF13B (kinesin family member 13B)
- LRP4 (LDL receptor related protein 4)
- LRRC4C (leucine rich repeat containing 4C)
- MAP6 (microtubule associated protein 6)
- MARK2 (microtubule affinity regulating kinase 2)
- MCF2 (MCF.2 cell line derived transforming sequence)
- METRN (meteorin, glial cell differentiation regulator)
- NRDC (nardilysin convertase)
- NTRK2 (neurotrophic receptor tyrosine kinase 2)
- PAK1 (p21 (RAC1) activated kinase 1)
- PAK2 (p21 (RAC1) activated kinase 2)
- PAK3 (p21 (RAC1) activated kinase 3)
- PLXNB1 (plexin B1)
- PLXNB2 (plexin B2)
- PLXNB3 (plexin B3)
- PLXNC1 (plexin C1)
- PLXND1 (plexin D1)
- PTEN (phosphatase and tensin homolog)
- ROBO1 (roundabout guidance receptor 1)
- ROBO2 (roundabout guidance receptor 2)
- RUFY3 (RUN and FYVE domain containing 3)
- SIPA1L1 (signal induced proliferation associated 1 like 1)
- SKIL (SKI like proto-oncogene)
- SLIT2 (slit guidance ligand 2)
- SLITRK1 (SLIT and NTRK like family member 1)
- THY1 (Thy-1 cell surface antigen)
- TIAM1 (TIAM Rac1 associated GEF 1)
- TIAM2 (TIAM Rac1 associated GEF 2)
